Organism: Homo sapiens
Source: miEAA, GO Annotations indirect mature

microRNAs (144):
hsa-let-7b-5p hsa-miR-1-5p hsa-miR-106a-5p hsa-miR-106b-5p hsa-miR-1236-3p hsa-miR-124-3p hsa-miR-1247-3p hsa-miR-1249-5p hsa-miR-1304-3p hsa-miR-1306-5p hsa-miR-1307-3p hsa-miR-139-3p hsa-miR-140-3p hsa-miR-142-5p hsa-miR-148a-3p hsa-miR-148b-3p hsa-miR-149-3p hsa-miR-152-3p hsa-miR-16-2-3p hsa-miR-17-5p hsa-miR-183-5p hsa-miR-186-5p hsa-miR-1908-5p hsa-miR-195-3p hsa-miR-203b-3p
hsa-miR-20a-5p hsa-miR-20b-5p hsa-miR-21-5p hsa-miR-2110 hsa-miR-2113 hsa-miR-218-5p hsa-miR-2276-3p hsa-miR-2682-3p hsa-miR-26b-5p hsa-miR-27b-5p hsa-miR-3065-5p hsa-miR-3116 hsa-miR-3133 hsa-miR-3175 hsa-miR-3176 hsa-miR-335-5p hsa-miR-340-5p hsa-miR-346 hsa-miR-3529-3p hsa-miR-3609 hsa-miR-3617-5p hsa-miR-3663-5p hsa-miR-3672 hsa-miR-378a-5p hsa-miR-379-3p
hsa-miR-380-3p hsa-miR-383-3p hsa-miR-3922-3p hsa-miR-3973 hsa-miR-411-3p hsa-miR-4263 hsa-miR-4284 hsa-miR-4323 hsa-miR-4495 hsa-miR-450a-2-3p hsa-miR-4510 hsa-miR-4524a-3p hsa-miR-4534 hsa-miR-455-3p hsa-miR-4633-5p hsa-miR-4635 hsa-miR-4638-5p hsa-miR-4670-3p hsa-miR-4680-5p hsa-miR-4690-3p hsa-miR-4695-3p hsa-miR-4728-5p hsa-miR-4755-3p hsa-miR-4756-3p hsa-miR-4757-5p
hsa-miR-4772-3p hsa-miR-4787-5p hsa-miR-4796-3p hsa-miR-4802-3p hsa-miR-4804-3p hsa-miR-491-3p hsa-miR-501-3p hsa-miR-5010-3p hsa-miR-502-3p hsa-miR-509-3p hsa-miR-5092 hsa-miR-519d-3p hsa-miR-520g-3p hsa-miR-520h hsa-miR-526b-3p hsa-miR-548ah-5p hsa-miR-5590-3p hsa-miR-568 hsa-miR-5685 hsa-miR-5694 hsa-miR-572 hsa-miR-595 hsa-miR-6079 hsa-miR-6127 hsa-miR-6129
hsa-miR-6130 hsa-miR-6131 hsa-miR-6133 hsa-miR-615-3p hsa-miR-629-5p hsa-miR-641 hsa-miR-6499-3p hsa-miR-6516-5p hsa-miR-661 hsa-miR-663a hsa-miR-665 hsa-miR-6728-3p hsa-miR-6736-3p hsa-miR-6741-3p hsa-miR-6744-3p hsa-miR-6781-3p hsa-miR-6785-5p hsa-miR-6787-3p hsa-miR-6787-5p hsa-miR-6792-5p hsa-miR-6797-5p hsa-miR-6807-5p hsa-miR-6810-5p hsa-miR-6817-3p hsa-miR-6825-5p
hsa-miR-6840-3p hsa-miR-6854-5p hsa-miR-6857-5p hsa-miR-6864-3p hsa-miR-6872-3p hsa-miR-6878-3p hsa-miR-6883-5p hsa-miR-6890-3p hsa-miR-7-5p hsa-miR-7158-3p hsa-miR-767-5p hsa-miR-8060 hsa-miR-8082 hsa-miR-877-3p hsa-miR-888-5p hsa-miR-9-5p hsa-miR-92a-3p hsa-miR-93-5p hsa-miR-96-3p

microRNA set: antigen processing and presentation of endogenous peptide antigen via MHC class I (GO:0019885)
